Organism: Homo sapiens
Source: miEAA, GO Annotations indirect mature

microRNAs (43):
- hsa-miR-100-3p
- hsa-miR-1180-5p
- hsa-miR-1224-3p
- hsa-miR-124-3p
- hsa-miR-1260a
- hsa-miR-1260b
- hsa-miR-1299
- hsa-miR-130b-5p
- hsa-miR-155-5p
- hsa-miR-18a-3p
- hsa-miR-191-5p
- hsa-miR-192-5p
- hsa-miR-205-5p
- hsa-miR-215-5p
- hsa-miR-2276-5p
- hsa-miR-24-3p
- hsa-miR-335-5p
- hsa-miR-3911
- hsa-miR-4496
- hsa-miR-4658
- hsa-miR-4694-3p
- hsa-miR-4753-3p
- hsa-miR-4768-5p
- hsa-miR-4796-3p
- hsa-miR-484
- hsa-miR-488-3p
- hsa-miR-5093
- hsa-miR-510-3p
- hsa-miR-520g-3p
- hsa-miR-520h
- hsa-miR-532-3p
- hsa-miR-595
- hsa-miR-6128
- hsa-miR-642a-5p
- hsa-miR-6790-5p
- hsa-miR-6833-3p
- hsa-miR-6892-3p
- hsa-miR-711
- hsa-miR-7114-3p
- hsa-miR-7156-3p
- hsa-miR-875-3p
- hsa-miR-92a-3p
- hsa-miR-99a-5p

microRNA set: delta24(24-1) sterol reductase activity (GO:0000246)
